# UBA5

Organism: Homo sapiens
Source: miEAA, miRTarBase mature

microRNAs (9):
- hsa-miR-6131
- hsa-miR-215-5p
- hsa-miR-6848-3p
- hsa-miR-6843-3p
- hsa-miR-3663-5p
- hsa-miR-192-5p
- hsa-miR-6821-3p
- hsa-miR-6790-3p
- hsa-miR-378a-5p
